Relations of Homo sapiens SDR16C5 in MSigDB transcription factor motif sets, through Pathway Commons

SDR16C5 has its expression controlled by FOXA1.